Organism: Xenopus tropicalis
Source: Alliance of Genome Resources disease annotations
Evidence codes: IEA electronic annotation

Associated genes (1):
- foxp2 (forkhead box P2): implicated via orthology, IEA based on FOXP2 (Hsa)

Disease: speech-language disorder-1
A speech disorder characterized by severe orofacial dyspraxia resulting in largely incomprehensible speech that has material basis in heterozygous mutation in FOXP2 on 7q31.1.
Identifier: DOID:0111275
Synonyms: childhood apraxia of speech; developmental apraxia of speech; FOXP2-RELATED CONDITION; SPCH1; speech and language disorder with orofacial dyspraxia; speech-language disorder type 1
Parent terms: is a autosomal dominant disease; is a apraxia; is a Language Development Disorders; is a speech disorder
